# neuroendocrine tumor

Organism: Rattus norvegicus
Source: Rat Genome Database disease ontology annotations
Evidence codes: ISO sequence orthology

An endocrine gland cancer that has material basis in neuroendocrine cells.

Genes annotated directly (15):
- Atrx (ATRX, chromatin remodeler): ISO from CTD PMID:21252315
- Bap1 (BRCA1 associated deubiquitinase 1): ISO from CTD PMID:25231345
- Braf (B-Raf proto-oncogene, serine/threonine kinase): ISO from CTD PMID:17341847
- Calr (calreticulin): exacerbates, ISO PMID:16293970
- Cdkn1b (cyclin-dependent kinase inhibitor 1B): ISO from ClinVar; ISO from CTD PMID:24185511
- Chek2 (checkpoint kinase 2): ISO from ClinVar PMID:10617473
- Daxx (death-domain associated protein): ISO from CTD PMID:21252315 | severity, ISO PMID:23954140
- Men1 (menin 1): ISO from CTD PMID:21252315
- Polg (DNA polymerase gamma, catalytic subunit): ISO from ClinVar PMID:21880868
- Pthlh (parathyroid hormone-like hormone): ISO from CTD PMID:17625444
- Sdha (succinate dehydrogenase complex flavoprotein subunit A): ISO from ClinVar PMID:28492532
- Sstr1 (somatostatin receptor 1): ISO from CTD PMID:17625444
- Sstr2 (somatostatin receptor 2): ISO from CTD PMID:17625444
- Sstr3 (somatostatin receptor 3): ISO from CTD PMID:17625444
- Tyms (thymidylate synthetase): ISO from CTD PMID:18281538

Further genes annotated to more specific terms (158):
Apoa1 Pgf Mir409 Csf3 Myc Mir193a Rb1 Atm Ikzf3 Igf1r Gata3 Fgfr1 Itgb1 Hspa1a Mir370 Ciita Ccnd1 Cux1 Smarca4 Acvr1b Cdk4 Axin2 Ndrg1 Btc Tgfbr2
Fgfr3 Ep300 Kdm6a Sox2 Bcl2 Kmt2a Eno2 Insm1 Sstr4 Rad52 Syt13 Dmd Pcsk1 Col4a2 Lamc2 Mgmt Tp73 Pmp22 Ckb Chrna3 Sst Ntrk1 Hspa1b Mir146a Mir222
Esr2 Mir10a Pbrm1 Cd86 Cxcr4 Csf1r Fat1 Foxa1 E2f1 Zdbf2 Runx1t1 Lyrm9 Pik3ca Eomes Cd68 Apoc3 Cd53 Rictor Errfi1 Pten Spa17 Ptprc Col4a3 Brca2 Tp53
Xpo5 Nap1l1 Il2rb Palb2 Lamb3 Tmem132d Kif21a Grp Gfi1 Pou2f2 Elavl2 Il10 Alb Mthfr Cntnap2 Ptprb Mir410 Cdk6 Mir136 Ikzf1 Dnmt3b Runx3 Mir154 Col22a1 Skp2
Creb5 Trpa1 Mycl Hpgd Crebbp Cyp24a1 Ptk2 Hbb-b1 Chrnb4 Arid1a Grm8 Muc3a Ttr Plscr4 Grik3 Epha7 Lama3 Max Mir487b Mir34b Rarb Chrna9 Satb2 Serpina10 Prlr
Egfr Slc2a2 Slit2 B2m Serpina1 Kit Dip2c Pik3r1 Ifna1 Mir224 Mir30a Mir34c Chrna5 Notch2 Bclaf1 Cdyl Kmt2d Khsrp Id2 Adcy1 Ascl1 Rims2 Mir494 Met Eef2
Ubxn11 Mtor Ret Reg1a Mir155 Mir127 Rassf8 Avp

Identifier: DOID:169
Synonyms: neuroendocrine neoplasm; neuroendocrine tumors
Parent terms: is a endocrine gland cancer; is a neuroectodermal tumor
Child terms with annotated genes: small intestine carcinoid neuroendocrine tumor (8); islet cell tumor (20); neuroendocrine carcinoma (102); intestinal neuroendocrine benign tumor (1); gastrinoma (5); Gastro-Enteropancreatic Neuroendocrine Tumor (19); Carcinoid Tumor (27)
